# Foretinib

Organism: Homo sapiens
Source: DSigDB
Evidence: PubChem bioassay activity

Targets (1):
- YES1 (YES proto-oncogene 1, Src family tyrosine kinase): Potency 0.194 uM
